Organism: Homo sapiens
Source: Enrichr library PFOCR Pathways 2023
Set type: genes read from a pathway figure of a published paper
Resource: https://pfocr.wikipathways.org/

Genes (13):
- IL22B
- JAK1 (Janus kinase 1)
- IL6R (interleukin 6 receptor)
- STAT3 (signal transducer and activator of transcription 3)
- TYK2 (tyrosine kinase 2)
- IL12RB1 (interleukin 12 receptor subunit beta 1)
- JAK2 (Janus kinase 2)
- IL22 (interleukin 22)
- STAT1 (signal transducer and activator of transcription 1)
- IL21 (interleukin 21)
- STAT4 (signal transducer and activator of transcription 4)
- IL10RB (interleukin 10 receptor subunit beta)
- JAK3 (Janus kinase 3)

Gene set: PMC7609840 F1
Study: PMC7609840
